Organism: Homo sapiens
Source: ChEA3 tissue library, upper GI
Content: genes co-expressed with the factor in samples of this tissue

Co-expressed genes (300):
CTD-2015H6.2, RP11-275I14.2, RP11-747I9.1, SPACA1, FAM209A, BTF3P7, YTHDF2P1, RPL23AP59, TPT1P5, YPEL5P2, PHB1P19, DCAF4, TMED11P, RPL23AP85, FNDC5, RNF146, POU5F1B, RP11-254G11.1, SRRD, TESK2, GOLGA8Q, RP11-512F24.1, ANGPT4, ARSB, MEI4,
B3GNT9, ABCC10, RIPOR2, FADS1, RP11-570G20.1, TMEM126A, MTCO1P15, RP11-481E4.1, SLC60A2, RP11-139K1.2, LY6G6E, CYYR1, SLC2A10, TAF1C, RP11-345J13.1, ASMTL, OCRL, GCAT, RP11-368M16.3, ECD, FAM114A2, NCOR1P1, NSF, MAP3K12, DYNC2LI1,
WDR36, IPO4, SLC13A4, TANC1, ADAMTS2, STRN3, RTL8C, RBMS2, RP11-400K9.1, SIGLEC9, ATP5MC1, ADGRE4P, GTF2H2, RP11-234A1.1, RPL24P8, RP11-215A21.2, ARL5C, HNMT, IFT25, NHP2, ARHGAP42, CLLU1, MMRN2, PRIMPOL, ZG16,
IWS1, MS4A2, ANKRD20A19P, TENM1, GPR34, RP11-687F6.4, LLPH, USP37, TDRD3, MTX2, RP11-405L18.4, PSPC1, GMCL1, TBC1D19, UTP11, CCDC6, FAM149A, RPL23AP61, AC068044.1, CREBZF, METAP1D, SCARB2, FRMPD1, RPL23AP48, TMPRSS7,
CKAP2L, CCNJL, BCL9, LCTL, GDF5-AS1, ZNF75D, MAN1B1, PCDH18, DNAJC1, CTD-3105H18.18, TXLNA, CENATAC, UBQLN2, PLGLA, RP11-307P22.1, PKD2L2, ADAM3A, TIMP2, CDH2, LAMP3, RNF14, CCDC25, ZSCAN2, RP1-76C18.1, ZNF99,
MRPS14, RPL29P25, SLC35B3, NCOA1, RP11-372E1.1, DUSP28, SCGB2B2, ADGRB3, CREBBP, TUBGCP3, BTN3A3, FBXW12, GPC6, NFIB, FAM171A2, CCDC142, PALM, MAST2, TLK2, ASZ1, HSD11B1L, GALT, TMEM186, SEPSECS, PMCHL1,
BAX, FAM156B, IVD, RPLP0P6, ZNF581, LRRC37A17P, FGD1, MEX3B, MAP3K10, NR2F1, OSGIN1, ARMCX2, MICE, CCDC68, RP11-347J14.4, CYGB, JAGN1, ISL2, FBXO17, RP11-264F23.1, NKIRAS2, PRR29, UBE2N, IMMT, KLHL20,
KBTBD12, KCNN3, MFAP4, GVINP1, RP11-92K2.2, CASTOR3P, MDM4, LTBP4, POGLUT3, RPL17P45, RP3-486I3.4, KLHL22, LRIG2, RUFY2, SLC71A2, MKKS, CDO1, RP11-848G14.5, GPRASP3, RP11-51O6.1, EIF2B2, CSNK1G3, ZNF529, STAG1, HCST,
RNASEH2B, WWOX, EML4, TRMT13, PTN, NMRAL1, AMPH, PCDHGC3, RP11-758I14.3, GLI2, SNX29P2, FSTL1, APPL1, DMBT1L1, E2F3P2, RPL23AP77, ZFP42, RIOK1, RASGRF2, TMEM168, HSD17B11, TIAM2, CDADC1, TRIM60P16, SOX12,
MTBP, PON1, CCSAP, ELP2, ZNF816-ZNF321P, UCP3, DNAH2, C1QL1, PLD3, NME4, ZNF134, CCDC162P, CT62, CFAP418, PRAMEF17, MIA2, RP13-492C18.2, SKA2, PARP6, QKI, SMO, WDR70, TMX1, LDB2, RPL15,
AXIN1, AC005176.2, ASRGL1, GRB10, SEC24D, RP11-36C20.1, TOMM7, RPL12P4, SANBR, BPTF, TTLL2, WHAMMP2, USP45, FIP1L1, SMAD5, HOXB6, AL513412.1, RFXANK, SLC75A1, GTF2B, THSD4, ZBTB35, RABIF, ACP1, BIVM,
STAMBP, CNEP1R1, ABC7-42404400C24.1, RBMXL1, NECAP2, ABHD4, CXCL14, QPRT, DPH7, AC007326.1, TADA1, MEF2D, ZNF585A, PARP16, SPRY3, GPR62, RP11-55K22.2, XTBD1, RENBP, GFAP, PCDHGA1, ENPP6, CTC-512J12.7, TRPC3, ZSWIM7

Transcription factor: ZNF781 (zinc finger protein 781 (pseudogene))
